PHso2R
Caenorhabditis elegans, WormBase anatomy annotations

Post-embryonic cell of pedigree TR.pap, phasmid sockets.

Identifier: WBbt:0004106
Synonyms: TR.pap
Parent terms: is a post-embryonic cell; is a phasmid socket cell; part of phasmid right sensillum; part of lumbar ganglion right

Genes expressed here (16):
- ahr-1 (Aryl hydrocarbon receptor protein 1): WBPaper00013450
- alr-1 (Homeobox ARX homolog alr-1): WBPaper00026656
- daf-6 (SSD domain-containing protein): WBPaper00025237
- hlh-29 (BHLH domain-containing protein): WBPaper00029063
- inx-5 (Innexin-5): WBPaper00034741
- lin-44 (Abnormal cell lineage protein 44): WBPaper00038522
- lite-1 (High-energy light unresponsive protein 1): WBPaper00046411
- mab-31 (Male abnormal protein mab-31): WBPaper00036735
- pnc-1 (nicotinamidase): WBPaper00045161
- ser-3 (G-protein coupled receptors family 1 profile domain-containing protein): WBPaper00028562
- trak-1 (HAP1 N-terminal domain-containing protein): WBPaper00031987
- unc-53 (Adapter protein unc-53;Calponin-homology (CH) domain-containing protein): WBPaper00005353 | uncertain, WBPaper00005353
- unc-73 (CRAL-TRIO domain-containing protein;DH domain-containing protein;Rho guanine nucleotide exchange factor 26;Triple functional domain protein): WBPaper00003027
- ver-1 (Protein ver-1): uncertain, WBPaper00005430
- wrt-5 (Warthog protein 5): WBPaper00003717
- ztf-16 (Zinc finger protein ztf-16): WBPaper00040681
